Disease: schneckenbecken dysplasia
Species: Rattus norvegicus
Database: Alliance of Genome Resources disease annotations
Description: An osteochondrodysplasia that is characterized by hypoplastic iliac bones, hypoplastic vertebral bodies, short ribs and broad long bones, prenatally lethal, has material basis in homozygous or compound heterozygous mutation in the SLC35D1 gene on chromosome 1p31.
Identifier: DOID:0050775
Synonyms: chondrodysplasia, lethal neonatal, with snail-like pelvis; SHNKND; SLC35D1-related disorder
Parent terms: is a osteochondrodysplasia
Evidence codes: IEA electronic annotation

Associated genes (1):
- Slc35d1 (solute carrier family 35 member D1): implicated via orthology, IEA based on SLC35D1 (Hsa), Slc35d1 (Mmu)
